Organism: Homo sapiens
Source: DSigDB
Evidence: ChEMBL activity

Targets (4):
- CYP3A4 (cytochrome P450 family 3 subfamily A member 4): Potency 15848.9 nM
- STAT3 (signal transducer and activator of transcription 3)
- PTGES (prostaglandin E synthase)
- MT-CO2 (mitochondrially encoded cytochrome c oxidase II)

Compound: celecoxib
